# MRS1093

Organism: Homo sapiens
Source: Probes & Drugs

Targets (4):
- ADORA3 (adenosine A3 receptor): antagonist; biochemical pActivity 6.1; cellular pActivity 6.13
- ADORA1 (adenosine A1 receptor): antagonist; biochemical pActivity 5.72
- ADORA2A (adenosine A2a receptor): biochemical pActivity 4.2
- ADORA2B (adenosine A2b receptor): biochemical pActivity 4.2
